Curated Gene Ontology annotations of one organism
Evidence codes: EXP inferred from experiment; IDA direct assay; IMP mutant phenotype; ISS sequence or structural similarity

(E)-caffeate-CoA ligase activity (molecular function, GO:0106286)
- fcs (Feruloyl-CoA synthase): enables, IDA PMID:23840666

4-coumarate-CoA ligase activity (molecular function, GO:0016207)
- fcs: enables, IDA PMID:23840666

ATP binding (molecular function, GO:0005524)
- fcs: enables, ISS

L-glutamate oxidase activity (molecular function, GO:0050025)
- lgoX (L-glutamate oxidase precursor): enables, EXP PMID:22197816; enables, EXP PMID:14769868

N-methyltransferase activity (molecular function, GO:0008170)
- cypM (Cypemycin N-terminal methyltransferase): enables, IDA PMID:20805503

acyltransferase activity, transferring groups other than amino-acyl groups (molecular function, GO:0016747)
- sdgA (Salicylyl-CoA synthase / salicylate adenylyltransferase): enables, IMP PMID:15006746

adenosyl-fluoride synthase activity (molecular function, GO:0033846)
- flA1 (Fluorinase): enables, EXP PMID:24449539; enables, EXP PMID:27739177; enables, EXP PMID:36996195

carboxy-lyase activity (molecular function, GO:0016831)
- cypD (Cypemycin cysteine dehydrogenase (decarboxylating)): enables, IDA PMID:20805503

endo-1,4-beta-xylanase activity (molecular function, GO:0031176)
- xynAS9 (Endo-1,4-beta-xylanase A): enables, IDA PMID:18521591

gentisate 1,2-dioxygenase activity (molecular function, GO:0047922)
- sdgD (Gentisate 1,2-dioxygenase): enables, IMP PMID:15006746

nucleotidyltransferase activity (molecular function, GO:0016779)
- sdgA: enables, IDA PMID:15006746

oxidoreductase activity, acting on paired donors, with incorporation or reduction of molecular oxygen, NAD(P)H as one donor, and incorporation of one atom of oxygen (molecular function, GO:0016709)
- sdgC (Salicyloyl-CoA 5-hydroxylase): enables, IMP PMID:15006746

terpene synthase activity (molecular function, GO:0010333)
- dtcycA (Diterpene cyclase DtcycA): enables, IDA PMID:23386483
- dtcycB (Diterpene cyclase DtcycB): enables, IDA PMID:23386483

trans-feruloyl-CoA synthase activity (molecular function, GO:0050563)
- fcs: enables, IDA PMID:23840666

translation repressor activity (molecular function, GO:0030371)
- getA (Thiocillin GE37468): enables, IDA PMID:7592021

extracellular region (cellular component, GO:0005576)
- cypA (Cypemycin): located in, EXP PMID:7802859

extraorganismal space (cellular component, GO:0043245)
- cypA: located in, IDA PMID:7802859

defense response to Gram-negative bacterium (biological process, GO:0050829)
- getA: involved in, IDA PMID:7592021
- P85078 (Tricyclic peptide MS-271): NOT involved in, IDA PMID:8689231

defense response to Gram-positive bacterium (biological process, GO:0050830)
- getA: involved in, IDA PMID:7592021; involved in, IDA PMID:21788474
- cypA: involved in, IDA PMID:20805503
- P85078: involved in, IDA PMID:8689231

defense response to fungus (biological process, GO:0050832)
- P85078: NOT involved in, IDA PMID:8689231

negative regulation of protein kinase activity (biological process, GO:0006469)
- P85078: involved in, IDA PMID:8689231

negative regulation of translation (biological process, GO:0017148)
- getA: involved in, IDA PMID:7592021

peptide antibiotic biosynthetic process (biological process, GO:0030651)
- cypM: involved in, IDA PMID:20805503
- cypD: involved in, IDA PMID:20805503

vanillin biosynthetic process (biological process, GO:0042189)
- fcs: involved in, IDA PMID:23840666

xylan catabolic process (biological process, GO:0045493)
- xynAS9: involved in, IDA PMID:18521591

Organism: Streptomyces sp.
